Organism: Xenopus tropicalis
Source: Gene Ontology annotations
Aspect: biological process
Evidence codes: IEA electronic annotation

Genes annotated directly (2):
- notch3 (notch 3): acts upstream of or within, IEA
- tcf7l2 (transcription factor 7 like 2): acts upstream of or within, IEA

Further genes annotated to more specific terms (8):
tcf21 foxf1 nipbl bcor id2 cdx1 cdx2 cdx4

GO term: digestive system development
The process whose specific outcome is the progression of the digestive system over time, from its formation to the mature structure. The digestive system is the entire structure in which digestion takes place. Digestion is all of the physical, chemical, and biochemical processes carried out by multicellular organisms to break down ingested nutrients into components that may be easily absorbed and directed into metabolism.
Identifier: GO:0055123
Parent terms: is a system development; is a animal gross anatomical part developmental process
Child terms with annotated genes: digestive tract development (8)
